Organism: Homo sapiens
Source: Harmonizome dataset DisGeNET Gene-Disease Associations
Set type: disease
Association: gene-disease associations curated from genetic association studies
Measurement: genetic association by data aggregation from genome-wide association and other genetic association studies

Genes (12):
BCL2 CDH1 CKAP4 EGFR FOXP3 IMP3 KRT10 KRT14 RPE65 TP53 TP63 UVRAG

Gene list: Intraepithelial Squamous Cell Carcinoma
Link: https://www.disgenet.org/browser/0/1/0/C0334245
